# abnormal carbohydrate metabolism

Organism: Mus musculus
Source: Mouse Genome Informatics, Mammalian Phenotype annotations of single-gene genotypes

any anomaly in the chemical reactions and pathways involving a carbohydrate, including metabolic, catabolic and biosynthetic processes

Genes whose perturbation gives this phenotype (7):
- Acsl6 (acyl-CoA synthetase long-chain family member 6): Acsl6<tm1.1Jeme>/Acsl6<tm1.1Jeme> PMID:30401738
- Fmo5 (flavin containing monooxygenase 5): Fmo5<tm1Eshe>/Fmo5<tm1Eshe> PMID:26049045
- Gorasp1 (golgi reassembly stacking protein 1): Gorasp1<tm1a(KOMP)Catr>/Gorasp1<tm1a(KOMP)Catr> PMID:24795147
- Immt (inner membrane protein, mitochondrial): Immt<Gt(AW0256)Wtsi>/Immt<+> PMID:36974636
- Plin5 (perilipin 5): Plin5<tm1e(KOMP)Wtsi>/Plin5<tm1e(KOMP)Wtsi> PMID:25161888
- Ptpn11 (protein tyrosine phosphatase, non-receptor type 11): Ptpn11<tm1.1Ics>/Ptpn11<+> PMID:25288766
- Wdr24 (WD repeat domain 24): Wdr24<em1Jiguo>/Wdr24<em1Jiguo> PMID:36732624

Further genes annotated to more specific terms (65):
Bmal1 Appl1 Gys2 Cd36 Nln Foxo6 Ccl2 Lepr Foxo1 Phox2a Steap4 Fgf21 Cebpb Mc2r Clock Crtc2 Sesn2 C2cd5 Ninj2 Csf2 Txnip Akt1 Rarres2 Cebpa Mapk8ip1
Fgl1 Ncor2 Ccar2 Ffar1 Alkbh7 Ppargc1a Rraga Pygl Or4m1 Slc39a14 Slc25a13 Cav1 Slc22a1 Nucb2 Baiap2l1 Lipe Ank2 Phkb Epm2aip1 Mstn Gls2 Agap2 Agpat1 Nqo1 Mir375
C1qtnf5 Wdfy2 Tbc1d4 Adipoq Pik3cb Klf15 Pank1 Acot13 Lpin1 Dusp1 Inppl1 Foxa3 Cpt1c Atf4 Gatm

Identifier: MP:0013243
Parent terms: is a abnormal metabolism
Child terms with annotated genes: abnormal glucose metabolism (65)
